# SIX1 (SIX homeobox 1)

Organism: Homo sapiens
Source: TransmiR v3, ChIP-seq

Level 1: binding at a predicted promoter (45):
hsa-mir-101-2 hsa-mir-1180 hsa-mir-12118 hsa-mir-12128 hsa-mir-12130 hsa-mir-12136 hsa-mir-1243 hsa-mir-1255b-2 hsa-mir-1273c hsa-mir-1284 hsa-mir-1305 hsa-mir-146a hsa-mir-3133 hsa-mir-3140 hsa-mir-3142 hsa-mir-3145 hsa-mir-3148 hsa-mir-3150b hsa-mir-3163 hsa-mir-3179-1 hsa-mir-3179-2 hsa-mir-4280 hsa-mir-4437 hsa-mir-4486 hsa-mir-455
hsa-mir-4644 hsa-mir-4696 hsa-mir-4706 hsa-mir-4729 hsa-mir-4738 hsa-mir-4785 hsa-mir-4793 hsa-mir-5093 hsa-mir-5187 hsa-mir-548h-2 hsa-mir-548s hsa-mir-5584 hsa-mir-6737 hsa-mir-6772 hsa-mir-6801 hsa-mir-6810 hsa-mir-6842 hsa-mir-7-3 hsa-mir-7161 hsa-mir-8082

Level 2: binding at a promoter supported by high-throughput data (7):
hsa-mir-4485, hsa-mir-6872, hsa-mir-3126, hsa-mir-4457, hsa-mir-4461, hsa-mir-4451, hsa-mir-6516
